Organism: Homo sapiens
Source: ChEA3 tissue library, lymphatic
Content: genes co-expressed with the factor in samples of this tissue

Co-expressed genes (300):
AGAP5, RP11-419C5.2, CCDC192, RP11-295P9.13, RP11-495P10.10, AGAP4, NKX6-2, RPL23AP34, ZFP90, RP11-108M9.5, RP11-84A14.6, RFPL3S, RP11-50E11.2, SUGT1P3, SEPTIN14P19, RP11-55J15.2, AC004381.8, SULT1A3, RP11-756A22.7, CCDC200, OR5BK1P, SDHAP1, SULT1A2, AC010547.9, AF011889.5,
PPP1R2P1, SEC22B, CCDC196, XXBAC-BPG32J3.20, ZCCHC18, AC000095.12, RP11-763B22.3, NPPA, AC144568.4, RP11-6L6.2, PSPC1P1, AC023908.1, C10orf143, RP11-23J9.6, RPL23AP87, RP11-458D21.5, SERGEF, RP11-403I13.4, RP11-403I13.9, AC016582.2, RP11-43F13.1, RP11-69H7.2, RP11-104G3.2, RP11-795F19.5, LRRC37BP1,
HCG27, INHCAP, XX-FW81066F1.2, GPR79P, C16orf82, CTD-2666L21.1, RPS21P4, ALX3, TPTE2P2, GS1-114I9.3, ZNF761, PFN1P3, PKD1L3, RP11-23J9.7, RBBP4P2, AC092651.1, PFN1P6, NUPR2, PDPK2P, RP11-504P24.3, RNY4P13, RP11-505K9.4, RP11-141C7.2, AC007272.3, RP11-266K4.1,
CCDC180, ADAM20P1, PDZK1P1, CDK3, CST13P, TMC3, FAM86B3P, VMA12, RP11-402G3.3, STRIP1, ADRB3, CATSPERZ, CSPG4P5, RP13-512J5.1, GLUD1P3, GLUD1P2, CXorf51B, MRPL35P3, SCAMP1, C6orf47, E2F4, TAS2R1, AC009120.3, CYP4F25P, UBXN8,
LINC00674, AC096579.13, RP13-33H18.1, TUBA3C, RP11-382B18.5, MATN1, BMS1P4, RP11-262H14.11, DEFB109D, ABHD16A, PTCHD3P1, RP11-574E24.3, KCTD11, AC010980.2, PPP1R2, TMEM191B, GFOD3P, TSTD3P, ULK4P2, AC007875.2, ANKRD20A5P, CR848007.2, SYNJ2BP-COX16, RP11-407P15.1, PRSS51,
POLR1HASP, TMEM191A, ERVMER34-1, RP5-937E21.8, PPP1R2B, RP11-453E17.3, TRGV1, SLC68A1, LRRC7, ZC3H10, SMURF2P1, MICE, AC025263.3, CD99P1, TRPC5OS, RP11-1223D19.1, TP53TG3D, ESRRAP2, RP11-690I21.3, HCG22, OR2A1, FAM231D, PAIP2, PPP1R9B, AC093642.5,
ERICH6, GS1-259H13.13, CAPN3, RP11-343C2.7, GFER, GCSHP3, DNAAF4, H2BC1, RP11-111F5.5, ST3GAL1P1, RP11-236F9.2, ADAM7, RP11-369J21.13, INSL6, TMEM191C, LINC00680, INCA1, HSFY2, PRM2, RP11-74M13.5, VPS11, ARMH4, ZNF518A, RP11-894J14.5, RP3-511B24.5,
RP13-210D15.9, SLC30A5, OR2C3, RFX4, GNRHR, TSSK1B, RP11-402G3.5, AGAP12P, CYP4F29P, RP11-244E17.1, BP-2171C21.2, RAB3A, ZNF705A, AC005779.2, ATE1OSP, RPL23AP1, GAPDHS, RP11-113D6.10, HAPSTR1, CCDC150P1, RP11-553K23.2, RP11-403P17.5, ZNF705EP, ANKRD18CP, TPTE,
YTHDF3, PDPR, CC2D2B, H3P4, GPR162, DCP1A, ORAI3, RP11-96L14.7, ZBTB45P1, SUGT1P1, GPS2, RAB28P5, RP3-461F17.3, RP11-249L12.1, RP11-755J8.1, CH17-472G23.2, ALG1L2, TMEM102, OR8T1P, R3HDM2, SMIM2, NR2E3, RP11-113C12.4, SRP54-AS1, MRPS31P5,
FTCDNL1, BMS1P3, OR7E47P, ZBTB45, PDXDC2P, XXBAC-BPG181B23.6, BMS1P7, RP11-27I1.4, NOL12, RP11-392E22.5, BMS1, OR2A9P, MDP1, BMS1P21, LA16C-306E5.2, POLDIP2, CSPG4P10, RP11-322N21.2, FER1L5, RP11-723O4.3, KCNJ13, LASP1NB, SPNS1, PARGP1, SMIM10L2B,
PFN1P4, DDN, RP11-123K3.4, GS1-600G8.4, ZFP92, RP11-128B16.5, REP15, DEFB109B, RP11-213G2.1, RPL23AP53, TZMP1, CMTM2, RP11-211N8.3, POM121L9P, C1QTNF9B, CT83, RP1-302G2.5, CTD-2547E10.6, HLA-L, RP1-172H20.4, CSPG4P11, RP11-574K11.31, TUBA3E, DEFB109A, RP11-343C2.9,
BTNL10P, RP3-465N24.5, MGAT2, TBC1D14, RP11-697N18.3, RP11-274B21.2, RP11-307F22.2, CTD-2313N18.7, CH17-270A2.2, PYY2, NKAPP1, PDPK1, BEND3P3, NAA60, CASP8AP2, SMPDL3B, PGBD4P3, RP4-777O23.3, ZNRF2P2, AC213203.1, AP005242.1, ZNF550, RP11-303G3.6, RP11-6B6.3, FAM90A2P

Transcription factor: ZNF23 (zinc finger protein 23)
